microRNA set: KLHL15
Species: Homo sapiens
Database: miEAA, miRTarBase mature

microRNAs (288):
hsa-miR-548g-3p, hsa-miR-5692a, hsa-miR-4699-5p, hsa-miR-3163, hsa-miR-5011-3p, hsa-miR-365a-3p, hsa-miR-6765-5p, hsa-miR-922, hsa-miR-532-3p, hsa-miR-27a-5p, hsa-miR-590-5p, hsa-miR-6770-5p, hsa-miR-4666b, hsa-miR-19a-5p, hsa-miR-5588-3p, hsa-miR-3154, hsa-miR-491-3p, hsa-miR-516b-5p, hsa-miR-1226-5p, hsa-miR-5008-5p, hsa-miR-4312, hsa-miR-3128, hsa-miR-20a-5p, hsa-miR-550b-2-5p, hsa-miR-548aa,
hsa-miR-16-1-3p, hsa-miR-4482-3p, hsa-miR-5579-3p, hsa-miR-497-5p, hsa-miR-363-3p, hsa-miR-195-3p, hsa-miR-4640-5p, hsa-miR-543, hsa-miR-585-5p, hsa-miR-410-3p, hsa-miR-6797-3p, hsa-miR-4738-3p, hsa-miR-3915, hsa-miR-4742-3p, hsa-miR-216b-5p, hsa-miR-4796-3p, hsa-miR-361-5p, hsa-miR-581, hsa-miR-5680, hsa-miR-1185-2-3p, hsa-miR-4422, hsa-miR-6838-5p, hsa-miR-4719, hsa-miR-106a-3p, hsa-miR-4255,
hsa-miR-20b-5p, hsa-miR-320a-3p, hsa-miR-6505-3p, hsa-miR-3126-3p, hsa-miR-4653-5p, hsa-miR-224-3p, hsa-miR-1304-3p, hsa-miR-5088-5p, hsa-miR-554, hsa-miR-7515, hsa-miR-548at-5p, hsa-miR-5708, hsa-let-7f-2-3p, hsa-miR-514a-3p, hsa-miR-455-5p, hsa-miR-522-3p, hsa-miR-205-3p, hsa-miR-518a-5p, hsa-miR-4726-5p, hsa-miR-129-5p, hsa-miR-424-5p, hsa-miR-100-5p, hsa-miR-96-5p, hsa-miR-519d-3p, hsa-miR-6836-5p,
hsa-miR-16-2-3p, hsa-miR-2114-5p, hsa-miR-92b-3p, hsa-miR-6076, hsa-miR-7-2-3p, hsa-miR-297, hsa-miR-3913-3p, hsa-miR-26a-5p, hsa-miR-181b-5p, hsa-miR-548as-3p, hsa-miR-4709-3p, hsa-miR-4252, hsa-miR-499a-3p, hsa-miR-675-3p, hsa-miR-570-3p, hsa-miR-5571-5p, hsa-miR-4433a-5p, hsa-miR-3928-3p, hsa-miR-3674, hsa-miR-2115-3p, hsa-miR-5011-5p, hsa-miR-181d-5p, hsa-miR-495-3p, hsa-miR-499b-3p, hsa-miR-6776-3p,
hsa-miR-4437, hsa-miR-4717-5p, hsa-miR-3921, hsa-miR-31-5p, hsa-miR-885-3p, hsa-miR-106b-5p, hsa-miR-4468, hsa-miR-16-5p, hsa-miR-1297, hsa-miR-500a-3p, hsa-miR-767-5p, hsa-miR-378a-3p, hsa-miR-802, hsa-miR-6132, hsa-miR-6864-5p, hsa-miR-4291, hsa-miR-744-5p, hsa-miR-6508-5p, hsa-miR-24-3p, hsa-miR-3935, hsa-miR-192-5p, hsa-miR-181a-5p, hsa-miR-520h, hsa-miR-1295b-5p, hsa-miR-5697,
hsa-miR-7161-3p, hsa-miR-1271-3p, hsa-miR-3143, hsa-miR-425-3p, hsa-miR-1912-3p, hsa-miR-5706, hsa-miR-214-3p, hsa-miR-605-3p, hsa-miR-4724-5p, hsa-miR-4721, hsa-miR-4251, hsa-miR-527, hsa-miR-1256, hsa-miR-5006-5p, hsa-miR-7844-5p, hsa-miR-4789-5p, hsa-miR-4776-3p, hsa-miR-3156-5p, hsa-miR-4329, hsa-miR-3179, hsa-miR-223-5p, hsa-miR-15b-5p, hsa-miR-761, hsa-miR-4764-5p, hsa-miR-383-5p,
hsa-miR-26b-5p, hsa-miR-708-3p, hsa-miR-520g-3p, hsa-miR-216a-5p, hsa-miR-3668, hsa-miR-142-3p, hsa-miR-3617-3p, hsa-miR-5000-5p, hsa-miR-1909-3p, hsa-miR-621, hsa-miR-181c-5p, hsa-miR-3609, hsa-miR-4465, hsa-miR-32-5p, hsa-miR-1255b-2-3p, hsa-let-7g-3p, hsa-miR-33a-3p, hsa-miR-3972, hsa-miR-21-5p, hsa-miR-4704-3p, hsa-miR-590-3p, hsa-miR-3616-3p, hsa-miR-3158-3p, hsa-miR-3160-5p, hsa-miR-374b-5p,
hsa-miR-216b-3p, hsa-miR-503-3p, hsa-miR-4653-3p, hsa-miR-6868-5p, hsa-miR-339-3p, hsa-miR-181a-2-3p, hsa-miR-4528, hsa-miR-6722-3p, hsa-miR-8067, hsa-miR-454-3p, hsa-miR-19b-2-5p, hsa-miR-5589-5p, hsa-miR-137-3p, hsa-miR-25-3p, hsa-miR-3129-3p, hsa-miR-376a-5p, hsa-miR-372-5p, hsa-miR-203a-3p, hsa-miR-3149, hsa-miR-5707, hsa-miR-514a-5p, hsa-miR-93-5p, hsa-miR-4772-5p, hsa-miR-423-3p, hsa-miR-6835-3p,
hsa-miR-548av-3p, hsa-miR-600, hsa-miR-513b-5p, hsa-miR-320c, hsa-miR-30b-5p, hsa-miR-3156-3p, hsa-miR-6501-3p, hsa-miR-548ay-3p, hsa-let-7i-3p, hsa-miR-577, hsa-miR-6089, hsa-miR-377-3p, hsa-miR-92a-3p, hsa-miR-489-3p, hsa-miR-1224-5p, hsa-miR-493-5p, hsa-miR-1185-1-3p, hsa-let-7f-1-3p, hsa-miR-6757-5p, hsa-miR-3619-5p, hsa-miR-320d, hsa-miR-548t-3p, hsa-miR-6861-5p, hsa-miR-4301, hsa-miR-98-3p,
hsa-let-7b-3p, hsa-miR-340-5p, hsa-miR-5688, hsa-miR-548ah-5p, hsa-let-7a-3p, hsa-miR-5580-3p, hsa-miR-8055, hsa-miR-19b-1-5p, hsa-miR-514b-3p, hsa-miR-4263, hsa-miR-335-5p, hsa-miR-3910, hsa-miR-5583-5p, hsa-miR-1229-3p, hsa-miR-195-5p, hsa-miR-4782-5p, hsa-miR-4694-3p, hsa-miR-3671, hsa-miR-6809-5p, hsa-miR-550a-3-5p, hsa-miR-3146, hsa-miR-520d-5p, hsa-miR-548ap-3p, hsa-miR-4282, hsa-miR-4680-5p,
hsa-miR-5004-5p, hsa-miR-6761-5p, hsa-miR-17-5p, hsa-miR-1299, hsa-miR-1197, hsa-miR-15a-5p, hsa-miR-30c-5p, hsa-let-7a-2-3p, hsa-miR-550a-5p, hsa-miR-3714, hsa-miR-342-3p, hsa-miR-8061, hsa-miR-498-5p, hsa-miR-6895-5p, hsa-miR-367-3p, hsa-miR-320b, hsa-miR-2052, hsa-miR-524-5p, hsa-miR-6780a-3p, hsa-miR-548at-3p, hsa-miR-4660, hsa-miR-4766-5p, hsa-miR-4799-3p, hsa-miR-138-2-3p, hsa-miR-3918,
hsa-miR-5588-5p, hsa-miR-2278, hsa-miR-4760-5p, hsa-miR-374a-5p, hsa-miR-1304-5p, hsa-miR-7-1-3p, hsa-miR-4720-5p, hsa-miR-4264, hsa-miR-1202, hsa-miR-4429, hsa-miR-4751, hsa-miR-9-3p, hsa-let-7c-3p
